abnormality of body height
Homo sapiens, Harmonizome dataset GWASdb SNP-Phenotype Associations

Deviation from the norm of height with respect to that which is expected according to age and gender norms. (Human Phenotype Ontology, HP_0000002)

Link: http://jjwanglab.org/gwasdb/gwasdb2/gwasdb2/go_trait/HP:0000002
Set type: phenotype
Association: gene-phenotype associations by manual GWAS curation
Measurement: genetic association by data aggregation from genome-wide association and other genetic association studies

Genes (604):
UGT1A10, UGT1A1, ZBTB38, HMGA2, GDF5, HHIP, CDK6, SMIM29, ADAMTSL3, EFEMP1, GNA12, TSEN15, CABLES1, MFAP2, MICA, ACAN, MMP24, JAZF1, DYM, DNM3, MTMR11, MAP3K3, LCORL, ZNF341, L3MBTL3,
ATAD5, CD79B, IGF1R, ADGRG6, ZFAS1, SLCO1B3, GHSR, SLCO1C1, ESR1, UQCC1, PTCH1, FUBP3, CCDC91, IPPK, SOCS2, ACBD4, DOT1L, PCSK5, NFIC, FNDC3B, MIR3936HG, SLIT3, DNAJC27, PML, SBNO1,
ETV6, PXMP4, IGF2BP3, ZFAT, DIRC3, QSOX2, LTBP2, STAT2, EIF2AK3, CENPO, PPARD, CPN1, KCNQ1, ID4, SMAD3, MYH7B, ADAMTS17, SERPINH1, RYBP, TASOR, IL11, ILRUN, FGFR4, RFT1, ZNF367,
INSR, SLC38A9, TGFB2, EFR3B, CRADD, GHR, SLC22A5, SMIM23, PTPRJ, LOXL1, EPB41L1, NPR3, ANKS1A, SLBP, GCKR, SPTY2D1, TET2, FLI1, ZNF76, SUPT3H, DIPK1A, TRIP11, COL11A1, KCNJ16, LTBP1,
H6PD, SYN3, DEF6, PIP4K2B, DOCK3, TEAD1, CDK5RAP1, CYP19A1, ZMIZ1, PAPPA, MYOM3, PLAG1, CAMKMT, RHOD, NPPC, PAPPA2, DLEU2, RSRC1, TULP4, PSMC3, GFPT2, SUCLG2, DTL, BCKDHB, DIS3L2,
CS, SCMH1, FBXW11, NCAPG, PCCB, ZNF678, NUCB2, POLR2A, RAD51B, MAML2, SEPTIN2, LIN28B, ANTXR1, AMZ1, PSMD12, ZNF462, KCNJ12, CCDC88A, DCBLD1, LINC00471, NHEJ1, PRKCZ, LIN28A, FER, PDE11A,
CTU2, PRKCA, NME2, MYO9A, MYO9B, TNXB, ZBTB24, ITPR3, CNOT4, SYNE1, IGF1, WWC2, ZNF652, PPP2R2A, REST, USH2A, ADGRD1, BCL2L2, SH3GL3, CATSPER4, CLOCK, CEP63, TTLL5, TMED10, VTA1,
TNFAIP6, NGFR, EML6, PDE8A, METTL25, FOLH1, IMMP2L, MAGI1, TGFB3, SAMD4A, KLHL1, TNRC6B, POU5F1, ATP13A2, COL27A1, ZNF142, NLRP11, CTSF, KIAA1549L, PASK, DYNC2I1, PIGF, GRK5, PDE3A, BAG1,
SLC1A3, POLG2, OR51B5, MPHOSPH9, DCLK1, NUP153, COL24A1, DUSP23, WLS, SMYD3, RPP21, ELMO1, LINC02899, SPATA33, MAT1A, GABRB3, PPP3R1, PRUNE2, ADAMTS10, ZBTB20, SULF1, DDX5, TRIM39, NOS3, RFC1,
SBF2, EYA1, SLC2A13, SHOC1, CCDC66, HLA-B, SMPD2, ANKFN1, CEP250, FREM1, ZNF510, TNS1, CYP20A1, CMC1, PLEKHA1, FSTL5, GRB2, QSER1, SLC39A11, PRDM15, IGFBP1, CDH22, MUC7, UST, MPDZ,
SHISA6, HOMER1, TMEM132C, DLG2, PBX1, LYRM4, ARFRP1, CCSER1, PALLD, RIPOR2, PTPN14, KCNQ3, MRTFA, THSD4, PPIL6, FBN2, FHIP2A, SLC12A6, HCG18, MKLN1, ZNF710, FASTKD2, RAB40C, ATF7, MAGI2,
DSE, SLC13A3, NFKB1, TUB, FGF12, SLC39A9, EXT1, BCR, ANKRD60, ENPP2, CDH13, ATXN8OS, COL26A1, MYOM1, CHODL, UNC45A, ZNF664-FAM101A, NTAN1, COLGALT2, DGKH, FLNB, QTGAL, C2CD2, NANS, MYO5B,
ATP8B1, RPS6KA5, MARCHF1, HSD17B7P2, PEAK3, CELA1, LDLRAD3, GAS7, OSBP2, CNTNAP4, PTGR1, CAMK1D, XKR4, DST, ZBTB8A, EVA1A, DOCK2, HNF1B, ADCK2, NCOR2, GALNT16, JAKMIP1, BNC2, CNTN3, PDE10A,
BCAS3, IQSEC3, COMMD10, IL13, MINDY4, NLGN1, UNC13C, OR9G4, NTM, SLC45A2, ACVR1, FAF1, KCNJ10, ATXN1, XYLT1, ZNF165, CBR4, OCRL, CEP128, VAC14, RUNDC1, ABLIM1, PON1, SPRED2, SLC1A2,
ZKSCAN8P1, ITIH5, CRYL1, PRKG1, OR52B6, LIME1, EGFR, NIPBL, MOB3B, GRIA1, MEOX1, ITGBL1, SIPA1L3, LAMA1, ANK1, BRAF, RBM43, GXYLT2, ZC3H11A, COL6A5, INSC, VWF, KLHL29, SLC2A4RG, COL6A3,
TGM4, ESR2, NEK6, AATF, SLC39A12, INPP4B, ZHX2, TRIM14, DNAJA4, LAMB1, LINC01121, ZMAT4, CSMD1, GABBR2, TMEM132B, ATF7IP, CDH10, LOC100507431, ADCY5, KLHL25, ELFN1, RBFOX1, SPTLC2, ABCA1, ZDHHC21,
ADAM12, MYL1, GYS1, ZKSCAN8, ATP8A1, GRIP1, ESRRG, SVIL, IL1RAPL2, DPYSL2, BCAS1, SPOCK3, KIF26B, FHIT, PTPRD, MARK3, GDNF, PAK1, DPP10, TLR1, LRRC4C, PRKCG, IGSF21, SLC38A1, CMIP,
MYOF, LRP1B, ROBO2, PRC1, CNTN5, MND1, LOC643339, EGF, LOC284294, SYNPR, NARS1, ABCA4, WSB1, SLC24A1, XRCC1, ANKRD20A8P, NRCAM, RASA2, ADAMTS9-AS2, OPCML, TNFAIP8, ALK, GLIS1, CASP6, OVOS2P,
C6orf15, DOCK9, GCN1, CIT, CATSPERB, MYO3B, PRKCB, PPP1R14C, ABCA13, CYYR1, PCMTD1, PCDH9, ATP5F1A, SORCS2, HLA-C, STK3, PLCG2, ZNF507, TSG1, TSHZ2, EXOC2, A1CF, FOXN3, SHISA9, VWA5B1,
RAD18, TRPC4, ITGA5, ARG1, SERGEF, MYO1D, MMRN2, OPRD1, OPRM1, AFMID, PXDNL, LHPP, CRACD, TUSC1, CHST11, LOC100507462, NALCN, AKAP6, NRG1, MYOC, AGMO, ITPR1, TP63, ARHGEF10, PAPSS1,
ADGRB1, SKIC8, FBXL7, NREP, SPATA13, GFAP, ZNF423, CDH8, KLRF2, TBCD, SLC1A1, ALDH1A1, ZSCAN12, FMNL3, RHOBTB1, CNTN4, VPS13A, ATIC, NPHP4, DDAH1, NR3C1, NR5A2, GPHN, TMTC1, STEAP4,
RNF150, DNAH9, PLCB1, ZKSCAN4, FAM81B, PLXNA4, ADARB2, VSTM4, ID3, AKR7A3, IL1RAPL1, TMEM184B, GREB1, GRM4, ERICH5, ANAPC13, COL13A1, CBX1, SOBP, DNM1, JAZF1-AS1, PGBD1, RYR3, SNX11, SLC22A23,
DAB1, CCDC146, TTL, EPSTI1, CNOT2, GSDMC, EPHX2, PRKD3, ARMH3, PCSK2, NFE2L1, LAD1, TBX15, MECOM, TENM4, KCNMB4, NELL1, FBLN2, CDH4, CCDC38, TRAPPC9, ARHGAP44, BACE2, SOX6, CNTN6,
AMDHD1, CROCCP3, HTR2A, ZNF804B, SESTD1, GCOM1, ANKEF1, SDR16C5, PLPPR5, FBLN5, SAE1, CALB1, LLGL2, HCG26, HDAC9, DENND1B, SNTG2, NDNF, CHRNA7, CACNG2, BFSP1, CCDC42, PROCR, NEIL3, MOCS2,
EXD2, POLB, CELSR1, DSC2
